Disease: glomerulosclerosis
Species: Rattus norvegicus
Database: Rat Genome Database disease ontology annotations
Description: A glomerulonephritis that is characterized by hardening of the glomerulus in the kidney.
Identifier: DOID:0050851
Parent terms: is a renal fibrosis; is a glomerulonephritis
Child terms with annotated genes: focal segmental glomerulosclerosis (117)
Evidence codes: IDA direct assay; IEP expression pattern; IMP mutant phenotype; ISO sequence orthology

Genes annotated directly (25):
- Pla2g7 (phospholipase A2 group VII): ISO PMID:16213192
- Mmp9 (matrix metallopeptidase 9): IDA PMID:20406136; IEP PMID:9300240
- Shc1<em4Mcwi>: ameliorates, IMP PMID:27270176
- Plekha7<em4Mcwi>: IMP PMID:25136115 | ameliorates, IMP PMID:25136115
- Plekha7 (pleckstrin homology domain containing A7): IMP PMID:25136115 | ameliorates, IMP PMID:25136115
- Il1b (interleukin 1 beta): IDA PMID:19948880
- Pparg (peroxisome proliferator-activated receptor gamma): treatment, IDA PMID:11318962
- Apoe (apolipoprotein E): IDA PMID:21907828; IEP PMID:22207560
- Hbegf (heparin-binding EGF-like growth factor): induces, ISO PMID:16107576
- Nphs1 (NPHS1 adhesion molecule, nephrin): treatment, ISO PMID:22125642
- Spp1 (secreted phosphoprotein 1): IEP PMID:12675855
- Ager (advanced glycosylation end product-specific receptor): ISO PMID:23046363 | treatment, ISO PMID:20554645
- Fbn1 (fibrillin 1): ISO PMID:16380460
- Synpo (synaptopodin): treatment, ISO PMID:22125642
- Rgs2 (regulator of G-protein signaling 2): susceptibility, IEP PMID:26606876
- Esr2 (estrogen receptor 2): susceptibility, ISO PMID:12000739
- Shc1 (SHC adaptor protein 1): ameliorates, IMP PMID:27270176
- Mmp1 (matrix metallopeptidase 1): IDA PMID:20406136; IEP PMID:21275176
- Ace (angiotensin I converting enzyme): treatment, IMP PMID:21718676
- Rnls (renalase, FAD-dependent amine oxidase): IEP PMID:24022426
- Agtr2 (angiotensin II receptor, type 2): IEP PMID:12495295; IMP PMID:20042458; ISO PMID:20631980
- Agtr1a (angiotensin II receptor, type 1a): IEP PMID:12495295
- Slc2a1 (solute carrier family 2 member 1): ISO PMID:19918242
- Serpine1 (serpin family E member 1): IEP PMID:27129290 | treatment, IDA PMID:26999660
- Tnfrsf1b (TNF receptor superfamily member 1B): ISO PMID:23389459

Further genes annotated to more specific terms (106):
- Cat (catalase)
- Lipc (lipase C, hepatic type)
- Coq2 (coenzyme Q2, polyprenyltransferase)
- Vldlr (very low density lipoprotein receptor)
- Umod (uromodulin)
- Stat3 (signal transducer and activator of transcription 3)
- Mir193a (microRNA 193a)
- Cfb (complement factor B)
- Casp9 (caspase 9)
- Bbs7 (Bardet-Biedl syndrome 7)
- Wt1 (WT1 transcription factor)
- Xpo5 (exportin 5)
- Bdkrb1 (bradykinin receptor B1)
- Pdss2 (decaprenyl diphosphate synthase subunit 2)
- Nphp4 (nephrocystin 4)
- Slc26a3 (solute carrier family 26 member 3)
- Cfi (complement factor I)
- Tmem63c (transmembrane protein 63c)
- Sdccag8 (SHH signaling and ciliogenesis regulator SDCCAG8)
- Nup205 (nucleoporin 205)
- Cplane1 (ciliogenesis and planar polarity effector complex subunit 1)
- Ccl11 (C-C motif chemokine ligand 11)
- Tnf (tumor necrosis factor)
- Cfh (complement factor H)
- Cd2ap (CD2-associated protein)
- Pias1 (protein inhibitor of activated STAT, 1)
- Cep120 (centrosomal protein 120)
- Myh9 (myosin, heavy chain 9)
- Tctn2 (tectonic family member 2)
- Trpc6 (transient receptor potential cation channel, subfamily C, member 6)
- Col4a4 (collagen type IV alpha 4 chain)
- Med28 (mediator complex subunit 28)
- Avil (advillin)
- Acta2 (actin alpha 2, smooth muscle)
- Nup93 (nucleoporin 93)
- Fn1 (fibronectin 1)
- Trim8 (tripartite motif-containing 8)
- Podxl (podocalyxin-like)
- Reg1a (regenerating family member 1 alpha)
- Sgpl1 (sphingosine-1-phosphate lyase 1)
- Pax2 (paired box 2)
- Nphp1 (nephrocystin 1)
- Cmas (cytidine monophosphate N-acetylneuraminic acid synthetase)
- Ppp3cb (protein phosphatase 3 catalytic subunit beta)
- Gnaq (G protein subunit alpha q)
- Col4a5 (collagen type IV alpha 5 chain)
- Ace2 (angiotensin converting enzyme 2)
- Arhgap24 (Rho GTPase activating protein 24)
- Plce1 (phospholipase C, epsilon 1)
- Myo9a (myosin IXA)
- Nphs2 (NPHS2 stomatin family member, podocin)
- Mmp2 (matrix metallopeptidase 2)
- Col4a1 (collagen type IV alpha 1 chain)
- Inf2 (inverted formin 2)
- Anxa5 (annexin A5)
- Zmpste24 (zinc metallopeptidase STE24)
- Coq8b (coenzyme Q8B)
- Ppp3ca (protein phosphatase 3 catalytic subunit alpha)
- Anln (anillin, actin binding protein)
- Hr (HR, lysine demethylase and nuclear receptor corepressor)
- Dgke (diacylglycerol kinase epsilon)
- Myh10 (myosin heavy chain 10)
- Edn1 (endothelin 1)
- Agt (angiotensinogen)
- Havcr1 (hepatitis A virus cellular receptor 1)
- Crb2 (crumbs cell polarity complex component 2)
- Angpt2 (angiopoietin 2)
- Tnfrsf1a (TNF receptor superfamily member 1A)
- Ddx41 (DEAD-box helicase 41)
- Cubn (cubilin)
- Hspb1 (heat shock protein family B (small) member 1)
- Lmx1b (LIM homeobox transcription factor 1 beta)
- Itgb3 (integrin subunit beta 3)
- Ren (renin)
- Rap1gap (Rap1 GTPase-activating protein)
- Tgfb1 (transforming growth factor, beta 1)
- Srgap1 (SLIT-ROBO Rho GTPase activating protein 1)
- Actr3 (actin related protein 3)
- Smarcal1 (SNF2 related chromatin remodeling annealing helicase 1)
- Nos2 (nitric oxide synthase 2)
- Ccn2 (cellular communication network factor 2)
- Mpv17 (mitochondrial inner membrane protein MPV17)
- Pcna (proliferating cell nuclear antigen)
- Myo1e (myosin IE)
- Eya1 (EYA transcriptional coactivator and phosphatase 1)
- Bbs2 (Bardet-Biedl syndrome 2)
- Lpl (lipoprotein lipase)
- Nr3c1 (nuclear receptor subfamily 3, group C, member 1)
- Cep290 (centrosomal protein 290)
- Pmm2 (phosphomannomutase 2)
- Scarb2 (scavenger receptor class B, member 2)
- Hadhb (hydroxyacyl-CoA dehydrogenase trifunctional multienzyme complex subunit beta)
- Jag1 (jagged canonical Notch ligand 1)
- Lamb2 (laminin subunit beta 2)
- Tnfaip2 (TNF alpha induced protein 2)
- Actn4 (actinin alpha 4)
- Itgb4 (integrin subunit beta 4)
- Vwf (von Willebrand factor)
- Fat1 (FAT atypical cadherin 1)
- Inpp5e (inositol polyphosphate-5-phosphatase E)
- Ccl3 (C-C motif chemokine ligand 3)
- Rpgrip1l (Rpgrip1-like)
- C3 (complement C3)
- Pkd1 (polycystin 1, transient receptor potential channel interacting)
- Nup107 (nucleoporin 107)
- Shh (sonic hedgehog signaling molecule)
